cyanidin 3-O-glucoside 2-O''-xylosyltransferase activity
Arabidopsis thaliana, Gene Ontology annotations

Catalysis of the reaction: cyanidin 3-O-beta-D-glucoside betaine + UDP-alpha-D-xylose = cyanidin 3-O-beta-D-sambubioside + UDP.

Identifier: GO:0102580
Parent terms: is a pentosyltransferase activity
Aspect: molecular function
Evidence codes: IEA electronic annotation

Genes annotated directly (1):
- UF3GT (UDP-glucose:flavonoid 3-o-glucosyltransferase): enables, IEA
